Organism: Homo sapiens
Source: Enrichr library BioPlex 2017
Set type: proteins that physically interact with the named protein or belong to its complex
Resource: http://bioplex.hms.harvard.edu/

Genes (25):
MEIS2, TYK2, ACOT9, CREB1, NAMPT, KLHDC2, MCMBP, ARRB2, PTOV1, TNIP2, FGFRL1, PBX1, PRPSAP1, SEH1L, MEIS1, PBX3, RNF138, AURKA, CCDC85C, OBSL1, GNPAT, DUSP3, PIP4K2C, PBX2, PKNOX2

Gene list: C16orf71
